# Sjogren-Larsson syndrome

Organism: Drosophila melanogaster
Source: Alliance of Genome Resources disease annotations
Evidence codes: IEA electronic annotation

A syndrome that is characterized by ichthyosis, mental retardation, spastic paraparesis, macular dystrophy, and leukoencephalopathy, and has material basis in autosomal recessive inheritance of homozygous or compound heterozygous mutation in the aldehyde dehydrogenase 3 family member A2 (ALDH3A2) gene, which encodes fatty aldehyde dehydrogenase, on chromosome 17p11.

Associated genes (2):
- Acsl (Acyl-CoA synthetase long-chain): implicated via orthology, IEA based on FAA1 (Sce), FAA4 (Sce)
- Aldh-III (Aldehyde dehydrogenase type III): implicated via orthology, IEA based on ALDH3A2 (Hsa), HFD1 (Sce), alh-4 (Cel)

Identifier: DOID:14501
Synonyms: ALDH3A2-RELATED CONDITION; ALDH3A2-RELATED DISORDERS; congenital icthyosis, mental retardation, spasticity syndrome; FALDH deficiency; fatty acid alcohol oxidoreductase deficiency; Fatty Alcohol:NAD+ Oxidoreductase Deficiency
Parent terms: is a autosomal recessive disease; is a ichthyosis; is a syndrome; is a Genetic Skin Diseases; is a lipid storage disease
